lamina propria of ventral pelvic urethra of male
Mus musculus, Alliance of Genome Resources curated wild-type expression

The lamina propria of ventral pelvic urethra of male (syn: peri-epithelial mesenchymal layer of ventral pelvic urethra of male, sub-epithelial mesenchymal layer of ventral pelvic urethra of male) (TS:25-TS:28) is the thin mesenchymal/fibroblastic/stromal cell layer of the pelvic urethra located immediately adjacent to the epithelium, between the epithelium and the muscularis mucosa. Contains connective tissue, marked by pro-collagen. Marked by Snai1, Bmp2 and Foxf1a mRNA at E17. Foxf1a is a marker present in both lamina propria and submucosa of pelvic urethra at E17.

Identifier: EMAPA:32294
Parent terms: part of mesenchymal layer of ventral pelvic urethra of male; part of lamina propria of pelvic urethra of male
Aspect: anatomical structure

Genes expressed here (40):
- Adgre1 (adhesion G protein-coupled receptor E1): (TS25, RNA in situ) PMID:21905163; (TS25, RNA in situ)
- Axin2 (axin 2): (TS25, RNA in situ)
- Bmp2 (bone morphogenetic protein 2): (TS25, RNA in situ); (TS25, RNA in situ) PMID:21905163
- Cd44 (CD44 antigen): (TS25, RNA in situ)
- Crabp1 (cellular retinoic acid binding protein I): (TS25, RNA in situ) PMID:21905163; (TS25, RNA in situ)
- Ddr2 (discoidin domain receptor family, member 2): (TS25, RNA in situ); (TS25, RNA in situ) PMID:21905163
- Dnmt1 (DNA methyltransferase 1): (TS28, RNA in situ); (TS26, RNA in situ)
- Dnmt3a (DNA methyltransferase 3A): (TS27, RNA in situ); (TS26, RNA in situ); 3 more
- Dnmt3b (DNA methyltransferase 3B): (TS28, RNA in situ); (TS26, RNA in situ)
- Elf3 (E74-like factor 3): (TS25, RNA in situ); (TS25, RNA in situ) PMID:21905163
- Etv1 (ets variant 1): (TS25, RNA in situ) PMID:21905163; (TS25, RNA in situ)
- Foxf1 (forkhead box F1): (TS25, RNA in situ) PMID:21905163; (TS25, RNA in situ)
- Frzb (frizzled-related protein): (TS25, RNA in situ) PMID:21905163; (TS25, RNA in situ)
- Fzd7 (frizzled class receptor 7): (TS25, RNA in situ)
- Gata2 (GATA binding protein 2): (TS25, RNA in situ); (TS25, RNA in situ) PMID:21905163
- Ilf3 (interleukin enhancer binding factor 3): (TS25, RNA in situ) PMID:21905163; (TS25, RNA in situ)
- Itga4 (integrin alpha 4): (TS25, RNA in situ)
- Jag1 (jagged 1): (TS25, RNA in situ) PMID:21905163; (TS25, RNA in situ)
- Kdm1a (lysine (K)-specific demethylase 1A): (TS26, RNA in situ); (TS25, RNA in situ); 2 more
- Lef1 (lymphoid enhancer binding factor 1): (TS28, RNA in situ); (TS25, RNA in situ) PMID:21905163; 1 more
- Pdgfrb (platelet derived growth factor receptor, beta polypeptide): (TS25, RNA in situ) PMID:21905163; (TS25, RNA in situ)
- Pelo (pelota mRNA surveillance and ribosome rescue factor): (TS25, RNA in situ); (TS25, RNA in situ) PMID:21905163
- Rnf187 (ring finger protein 187): (TS25, RNA in situ); (TS25, RNA in situ) PMID:21905163
- Ror1 (receptor tyrosine kinase-like orphan receptor 1): (TS25, RNA in situ) PMID:21905163
- Rspo1 (R-spondin 1): (TS25, RNA in situ)
- Rspo4 (R-spondin 4): (TS25, RNA in situ)
- Snai1 (snail family zinc finger 1): (TS25, RNA in situ) PMID:21905163; (TS25, RNA in situ)
- Snai2 (snail family zinc finger 2): (TS25, RNA in situ); (TS25, RNA in situ) PMID:21905163
- Srd5a2 (steroid 5 alpha-reductase 2): (TS25, RNA in situ) PMID:21905163; (TS25, RNA in situ)
- Twist1 (twist basic helix-loop-helix transcription factor 1): (TS25, RNA in situ); (TS25, RNA in situ) PMID:21905163
- Twist2 (twist basic helix-loop-helix transcription factor 2): (TS25, RNA in situ) PMID:21905163; (TS25, RNA in situ)
- Wif1 (Wnt inhibitory factor 1): (TS27, RNA in situ); (TS28, RNA in situ); 1 more
- Wnt16 (WNT family member 16): (TS25, RNA in situ); (TS28, RNA in situ)
- Wnt3a (WNT family member 3A): (TS25, RNA in situ)
- Wnt4 (WNT family member 4): (TS28, RNA in situ)
- Wnt5a (WNT family member 5A): (TS28, RNA in situ); (TS25, RNA in situ)
- Wnt5b (WNT family member 5B): (TS28, RNA in situ); (TS25, RNA in situ)
- Wnt6 (WNT family member 6): (TS28, RNA in situ)
- Wnt9a (WNT family member 9A): (TS25, RNA in situ) PMID:21936019; (TS25, RNA in situ); 2 more
- Zeb2 (zinc finger E-box binding homeobox 2): (TS25, RNA in situ) PMID:21905163; (TS25, RNA in situ)
